# glycosylceramidase activity

Organism: Canis lupus familiaris
Source: Gene Ontology annotations
Aspect: molecular function
Evidence codes: IBA biological aspect of ancestor; IEA electronic annotation

Catalysis of the reaction: glycosyl-N-acylsphingosine + H2O = a sugar + N-acylsphingosine.

Genes annotated directly (1):
- GBA3 (glucosylceramidase beta 3): enables, IBA; IEA

Further genes annotated to more specific terms (4):
- GALC (galactosylceramidase)
- GBA1 (glucosylceramidase beta 1)
- GBA2 (glucosylceramidase beta 2)
- LCTL (lactase like)

Identifier: GO:0017042
Parent terms: is a hydrolase activity, hydrolyzing O-glycosyl compounds
Child terms with annotated genes: galactosylceramidase activity (5); glucosylceramidase activity (4)
